mir432
Homo sapiens, Harmonizome dataset GeneRIF Biological Term Annotations

microRNA 432. microRNAs (miRNAs) are short (20-24 nt) non-coding RNAs that are involved in post-transcriptional regulation of gene expression in multicellular organisms by affecting both the stability and translation of mRNAs. miRNAs are transcribed by RNA polymerase II as part of capped and polyadenylated primary transcripts (pri-miRNAs) that can be either protein-coding or non-coding. The primary transcript is cleaved by the Drosha ribonuclease III enzyme to produce an approximately 70-nt stem-loop precursor miRNA (pre-miRNA), which is further cleaved by the cytoplasmic Dicer ribonuclease to generate the mature miRNA and antisense miRNA star (miRNA*) products. The mature miRNA is incorporated into a RNA-induced silencing complex (RISC), which recognizes target mRNAs through imperfect base pairing with the miRNA and most commonly results in translational inhibition or destabilization of the target mRNA. The RefSeq represents the predicted microRNA stem-loop. [provided by RefSeq, Sep 2009] (NCBI Entrez Gene Database, 574451)

Set type: biological term
Association: gene-biological term associations from literature-supported statements describing functions of genes
Measurement: association by literature curation

Genes (5):
MIR432, MECP2, ADAR, NES, MIR17
